# MYOD1 (myogenic differentiation 1) (part 2 of 4)

Organism: Homo sapiens
Source: TFLink, small- and large-scale evidence

Targets, continued:
TMEM41B, SATB1, FAM151B, ZNF707, SNX21, CHST11, MYOM3, STX1A, UNC45B, SERP1, MRPS22, THAP5, CCDC102A, RIOK1, MAPK14, SLC24A3, CCT3, UNC5B, MIER1, TNIP1, TMEM201, CDK5R1, SNX33, GIPC2, MED14,
TMEM268, USP11, FMO5, MRPL34, P2RX2, CDH22, SC5D, TMEM217, APAF1, APOLD1, UBA5, MYO7B, PCGF1, KIF5C, TRIM25, MED11, TRIM23, SH3GLB2, CHST14, CCDC126, COXFA4L2, YPEL5, LEFTY1, RPRML, KDM5A,
GRHL2, GAS7, NFKBIL1, F10, MIDEAS, ZNF532, ERI2, SLC9A1, C18orf32, BUB1B, GEMIN6, SEC62, MAPT, VWDE, CFLAR, GON4L, JUN, SRSF10, CELA3B, SNX13, NDUFA12, OSTF1, EGLN1, RASSF4, FXN,
YPEL3, ARHGAP5, SOS1, METRNL, PHACTR2, NDFIP2, DGKH, TMEM237, DDI2, ARNT, TRAK1, FOCAD, PELP1, SLC6A12, XTBD1, CACTIN, SMYD5, NFKBIA, TRIM24, HTATSF1, SPACA6, RAB38, XKRX, TMEM147, ACVR1B,
PTCH2, SRD5A3, KIAA1143, PCOLCE, CENPB, NFU1, ASCL5, DNAH2, NT5C3A, CTSH, ARFGAP2, ULK1, MYH11, ADRA1B, TRIM54, TRAPPC2, PEDS1, MSRA, SDR42E1, PLSCR2, FANCC, R3HCC1L, TBX20, PCDHGA3, PGBD1,
NAPRT, IGLL1, RAB34, TESK2, SLCO5A1, C15orf62, KIF7, EEFSEC, UTP18, PEA15, WDR33, RBKS, LRAT, TMEM210, IRX2, ESPNL, POLR2J3, NIT2, GNAI1, CAB39, SLC38A4, RTP5, JAGN1, EDEM2, CDH24,
RBM17, ANAPC2, HIRIP3, PRKAG3, TOE1, CD46, CPAMD8, PROZ, ZNF467, PRAG1, C1QTNF9B, KCNK5, PKNOX1, ALG5, LRRC4C, SPIDR, CARD9, DSE, WSCD1, LIN28B, CFAP221, SCAMP4, BICD1, EDF1, SNX6,
LTBP4, MSANTD2, KRABD3, PHACTR1, SLC7A4, ROBO4, ABTB2, XKR5, NADK, GLOD4, CMPK2, ZNF26, TCEAL8, FAM241B, HIPK2, ZFYVE26, ZCCHC14, GORASP1, METTL8, KPNA4, GARIN5A, LYRM1, HAS3, SUCLG1, PDHX,
SNTB1, SYNGR3, MUC6, KASH5, TIMM50, FAM20A, PPP1R3C, SREBF2, DBH, SCYL3, CDHR3, ACSBG1, ZNF211, MAPK6, IER3, TACC1, KCNAB3, CRYM, FNDC5, NFE2L2, TRIM6, MAGEH1, SV2C, USP54, POLR2F,
ZNHIT3, IGF2R, ANKRD33B, SGPL1, NDUFB3, MCM3, RNF11, PTP4A3, ZNF770, C2orf92, VTI1B, GTF2H1, CNTD1, CFAP418, HOXA6, NDUFAF1, ANKRD20A2P, RANBP9, EAF2, EIF2B1, SYT17, MOV10, FAM8A1, SPCS1, METTL22,
TPD52L1, POMT1, PIM1, MFAP2, TACO1, ARHGEF10, SMARCB1, CDK16, EMD, GGT7, CCNYL1, LOXL2, GPATCH11, UBE2F, PLPP4, FAAP24, ZNF337, ABHD16A, GSDMA, GRIN1, CLPB, CTNNA1, RCBTB1, DVL1, PTPRS,
EMP2, DNAAF11, TSPAN3, CARMIL3, PPP2R3A, CCDC3, GPR85, MAP2, CRAMP1, MVP, NRP1, UTS2B, INTU, SUSD1, OTOF, LMOD1, LHX2, TMEM94, NXPH4, TACR3, MYOZ3, FAM131A, TMEFF2, RPIA, MRPS21,
KBTBD4, SPAST, ESPN, RSPO2, LAMB2, PODN, CHRNG, FGFR3, CNST, ATF6B, SLCO3A1, SLC38A2, CCDC117, PDXDC1, GAL3ST1, HGH1, ANKDD1A, NBPF12, NMBR, PHF12, IFIH1, OSBPL11, PLOD1, PDE7A, SBK2,
DOK3, UBE2R2, SYDE1, CABIN1, MAP3K11, SETDB1, COA5, NEUROD2, MT1F, PENK, RAP1B, SPAG7, PEX12, ARHGAP10, PGAP2, CCDC27, MPI, TBC1D25, BLOC1S5-TXNDC5, ABHD12, KIF13A, DOCK10, ARPC1A, ACSF3, RESF1,
AAK1, LAMC1, WDCP, REEP2, EFHC2, BAZ1B, PLA2R1, RSPH14, TGFB3, HS6ST2, MAX, LRRC7, BTBD7, NAE1, ATP6V0A1, LIFR, CLDN4, FTO, ARID3A, TMEM39A, CLDN11, MINDY2, PAK2, RPGR, ELOA,
MYL12A, PLRG1, BIRC6, C1orf122, SH3BP2, ILKAP, BUD13, KIF11, GNRH2, CEP63, CENPV, NECTIN2, HRC, CCBE1, IFT46, GPAA1, AHR, IL1R1, HMCN2, ATAD3C, TCEA3, ZNF788P, TRDMT1, CHST8, RNF126,
POC1B-GALNT4, ORC1, NBEAL2, ACTR10, CCNQ, KCNF1, USH1G, FAM237B, METTL14, MED24, ATG2A, EYA2, BARX2, CCM2L, CCDC184, RBFOX2, PPAT, PTBP3, EED, APLN, ARMC2, ZSWIM2, TMEM59, RFX7, NDC80,
MIGA1, POLR3E, TUBGCP6, FCER1G, GGA2, SLC27A6, LCOR, CWH43, DUSP26, ZC3H8, CCDC91, GRB7, MRFAP1L1, GFAP, FH, PMPCB, EPG5, TINAGL1, RAD18, ANKEF1, HERC2, SP2, MRPL2, ZNFX1, ETS1,
QSER1, GDAP2, PLEKHJ1, FHIP1A, ANTXR2, HDGFL3, IGFBP6, SF3B4, KMT2B, TSEN54, PHF21B, YTHDF3, TRIM26, SCUBE1, MRGBP, MAML1, CHCHD3, COPS7A, SMARCD3, HTR7, FREM1, UBTF, CLIP4, CD6, ERO1B,
NR2E1, NIBAN3, NOL11, POT1, KLHL7, SIRT6, ECHDC2, RNF44, HACD3, TTC39C, TSKU, FAIM2, ARL6IP5, TBK1, GFRA1, SLC13A3, G6PC3, RPS11, UNC13D, NRBF2, EFTUD2, TRIAP1, SERTAD2, RRAS2, TCF25,
LPCAT1, CEP89, TMEM126A, SDHAF3, STKLD1, HNRNPR, TUFT1, COQ6, DFFB, KRTAP1-3, MGME1, ZNF493, NFRKB, METTL1, UHRF2, DPYSL2, FXYD6, LYRM4, WNT4, ETNK1, CMYA5, DNAJB14, PDSS1, SPATA7, SLC7A7,
POU4F3, TRPC3, ZNF680, IGF2BP3, BTBD3, SCN7A, CNTN2, EIF3G, SVOP, SLC61A1, GABRD, EME2, RBBP6, TADA3, NDC1, JAK2, NDUFA1, H2AX, MNAT1, PTPN21, CLN8, PRKCE, CFAP161, PRR14L, RNF135,
LIN9, CDH15, CTBS, CHMP7, FAM25G, CBLB, ALAS1, SPATA17, CYCS, SNX31, CHTOP, ANKIB1, TMX3, SSU72, SDHD, ADGRA3, NXN, CAPN14, NLGN2, TYSND1, TTLL7, PEX6, GTF2H2C, KRT14, SERPINB8,
ALG10B, COXFA4, RSU1, TSPAN31, RORA, TMEM14C, PDGFRB, CCDC138, KIF2A, STAT2, ANKRD9, BCAT1, ODAD2, ATG4B, SIL1, EOLA2, GABRP, GPATCH1, FOXK1, APLP2, CCL26, SPN, CYB5D2, TXNRD3, TRIM61,
INO80, ZNF783, KLHL5, ZFP36L2, PFN4, DAXX, EMB, ANP32B, KRT17, SAMD11, FBXO5, RNF169, GTSE1, ANKRD13B, KANSL1, APPL1, CDC14B, TMA7, HADH, APOB, CCDC85A, DDIT3, OSCP1, SEC23IP, SNRNP40,
TEX264, CBX2, RPS20, MAFA, SLX4IP, THBS1, TIFA, CARD10, RPL15, CFAP77, ZFC3H1, RPS21, PRMT6, NBEA, BRAT1, SYNGAP1, ARTN, DAZAP2, PDCD1, LMO3, SNRNP25, BCL10, MGST3, LAMA5, FEZ2,
KCTD10, AQP7, TRIM59, POPDC1, ZNF593, BAIAP2L1, GPHA2, FRMD3, SOX21, CEP112, TMEFF1, ASF1B, SUSD2, CD72, UNC119B, GPR162, RGL2, SLC25A13, VAC14, BARHL2, RFFL, NPFFR1, SOAT1, SLC10A7, RHOBTB1,
DNAJC19, ARHGAP26, CEP120, JKAMP, INPP5F, ACTR1B, HJURP, RTKN2, RNF146, BRINP2, CHAC1, WSB1, XYLT1, NABP2, PGAM2, GNB5, TAF9B, POR, METTL21A, WDR83, MARCHF9, STX1B, MAZ, ARHGEF16, VPS16,
GOLGB1, CCNB1, FAM204A, TF, ISCA1, PEX16, RPS6KA2, SMYD4, PTCHD4, PTCD2, RAP2B, EGFR, SERINC2, ZNF639, MUSK, NEFL, SRGAP1, DHRSX, ARB2A, CRY2, SP100, CACNA1F, NAT16, SLC19A3, ATP9A,
CCDC15, NCR3LG1, CHRNA1, INAFM1, BCL7B, IGSF22, DRC4, MINK1, AASDH, NUBP2, TFAP2C, MN1, SIRT7, TUSC1, OSR2, LATS1, AK5, RNF181, UNC119, RUFY4, SEC31A, TMEM235, STN1, MT3, TNPO2,
SYT11, COPZ1, ITCH, VPS26B, SNAI3, PFKM, OR2T10, TNFAIP1, AKNAD1, LTF, PITPNM2, SOD3, PPT1, ZNF417, SMIM10L2A, MBNL3, MPRIP, SLC2A10, RABEP1, NXPE3, DDX46, MCCC1, STAT5A, SKP1, HARS1,
CFAP54, SPATA2L, TMEM63A, ZKSCAN7, TTYH1, CNOT3, SCIN, VSIG8, MOCS3, UTP11, DPP8, HYPK, TCF7, ARK2C, KLHDC7B, LONP2, ATE1, SERPINA5, THTPA, VARS2, PPP1R26, ZC3H6, OGFR, GDF1, SPATA18,
CCDC12, SEMA4C, SMCO2, SLC5A3, EIF2B2, CBFB, DNAJC17, ADH5, RFPL2, LRRK1, DAW1, CHRNB1, RGS16, AGL, AMT, DHX35, SLC38A11, AKR1D1, TSPAN18, MOB3B, FAM124A, DEXI, ST7, PLEKHO1, GMPS,
MAGI1, VWC2L, GREM2, TCF12, RIGI, C16orf46, FARSA, ATP10D, GABRA5, GLRA1, HEATR6, NHLRC4, LGALS3, ABCB6, PROCA1, FAHD2B, CATSPERZ, TREX1, HP1BP3, CC2D1A, SLC52A3, RLF, USP9X, RUFY1, SHMT2,
TAF4B, ZNF76, PTMA, DOCK11, BYSL, POU4F1, GLIS2, RPL6, SAT2, AP2M1, TRAF5, SYF2, BACE2, THRA, HMGN1, TCEA2, NEDD4, KLF5, NDUFC2, MAP9, STRN, ADAM23, ZBTB22, CCDC66, ITPKA,
ELMO1, NIT1, SLC25A28, HTR5A, SPEF2, HMG20B, SH3D19, PPM1F, JMJD8, ISY1, SLC13A2, NDUFA6, PEX2, CRYZ, IGLV1-47, SLC67A1-AS, SLC25A42, CR1, CHMP2A, NRF1, FLYWCH2, HOXD3, GPRC5C, ZBTB17, TAS1R1,
GTF3A, COX20, ANAPC7, ZNF574, MLC1, LDLRAD3, LONP1, ZDHHC12, RTL8C, UNG, HLA-DMA, MAK, CCDC163, KCTD1, ZNF473, ACLY, SH2D4A, CCDC195, CYFIP2, LEMD2, THRSP, FAAP100, MINDY3, RUNX2, ZBTB33,
RAB3A, APBA1, DMAP1, SLC22A31, SHH, LRCH4, SYNJ2, BCAR1, ASAP2, APRT, CILP, PHC3, OBSCN, SPATA31G1, FAF1, FGF1, GTF2A1, NDUFAF8, NAA10, BCL2L11, AASS, RBM20, RRP1B, CCDC121, EXOC1,
F2RL1, TMUB2, FSIP1, CRB2, ZSCAN2, SDHB, DAP3, SDC2, SNAP23, MTX3, PDIA4, PSMA4, ALDH6A1, ATP6V1E2, TCTA, TMED3, HLF, BTG1, ZDHHC15, SLC15A2, NAA38, ATG16L1, CENPW, MICU2, VRK3,
TTC24, ATP2A2, PABIR2, FKBPL, ARHGEF18, COQ10B, CLP1, PDE12, MIEF2, HYI, EVA1B, MTHFD2L, PRELID1, RPS3, NDUFS5, AP4S1, GRK4, NME1, KANTR, OAZ3, PLXDC2, QTRT2, DUOX1, ADRA2B, PYGO2,
SHC4, ARV1, ZNF14, DYNC1I2, IL17B, TMT1B, RAET1L, OPHN1, TRAJ6, SLC35E4, PICALM, C19orf12, KCNA2, GRB10, ADD2, NSD3, SACK1E, AUP1, LINS1, FXYD1, KRT31, PIAS2, MRPL41, PRR3, RSPH1,
OPN3, MTCL1, HSPBAP1, APBA2, NADSYN1, MDFI, GFM2, NSMCE4A, ATXN2L, WNT7A, NASP, LGI4, CFAP99, ZNF585A, ZMYM3, LHX6, GJD2, CES3, KCNIP1, ZNF846, C6orf141, PHKG1, CITED1, TTC7B, NUP155,
PEX5L, SPMAP2L, MESD, ST6GALNAC2, TRIOBP, RALGPS1, PDZD2, PLCB4, HYDIN, SMNDC1, UQCC2, CCZ1B, UNKL, AMOT, CREBZF, NXPE2, PSKH1, AIRIM, DCTN1, FCRLB, CITED2, EEF1AKMT1, KDM3B, LEPR, ZNF263,
RFC5, EID2B, NKG7, ZNF808, BCAM, ZDHHC20, SERPINB6, PREB, TNNT3, ZNF784, ITSN1, LAMC3, DOK5, CCDC28B, TDP2, GAMT, ALAD, TTI2, FANCA, KCNH2, ZBTB7A, JTB, NLGN1, MRPL38, ZFP2,
PRDM10, PTK7, AMMECR1, MAP1LC3B2, SOX30, GFPT2, CLIC4, ANKH, NDUFA3, PDPR, FSTL1, SPAG4, TRAPPC11, CEP20, PKD1L1, DDX50, TYMS, GRTP1, PSMG2, DEDD2, SSBP1, GALNT13, MGLL, TAF3, PARP6,
RAB29, ORMDL1, INPP5K, MYMX, FLT3, PGBD2, SLC25A25, TULP3, TFF3, SEL1L, CALML5, FURIN, OSBPL1A, GPHN, UBE2W, KIAA0753, NDUFA13, UVSSA, BRICD5, TSR1, PI4KA, ANXA5, YWHAH, DNTTIP1, ACAP1,
GMNN, NUDT4B, NOP56, EDEM1, AIF1L, NRSN1, CSTF2T, RMDN2, CTDSP2, SINHCAF, TBC1D5, RASSF1, NUDT8, TOMM40L, TCP11L1, LNP1, MBD3, PSAP, BST1, KMT2A, WBP4, PSMC1, KCNH6, TBCCD1, NR1I2,
RBP1, CKB, LRRC40, ZFAND3, P2RX5, ELOVL2, CYP2R1, ECPAS, C12orf43, SUMF2, COL13A1, ZNF106, CIAO1, H2BC5, SPESP1, COQ7, SPA17, KRT80, SLC37A2, NLRP3, LCAT, PIK3R3, S100A6, ZNF251, PLEKHG1,
TIGD1, ZNF200, ANAPC10, SRPRB, TMIE, CCNG1, MSANTD1, RANBP2, ECT2, ERBB2, CDC42SE1, HEXIM2, DCAF8, ASB2, VPS26A, DUS3L, CHMP6, PPM1E, KMT2E, METTL3, KIF24, RABEP2, SLC15A3, LYRM9, SLC9A2,
PGCKA1, H2BC15, HSP90B1, LUC7L3, RSRP1, ZNF669, GEN1, MPPED2, C1orf105, ZG16, SUFU, PALM2AKAP2, RIMKLA, TCF24, BAP1, EMCN, TPM3, KIAA1671, C2orf81, ATP5ME, TIGAR, HEATR1, RGS10, RAB3GAP1, SCAND1,
ACBD6, ISM2, EIF4E1B, VAV2, SEPTIN3, SYNGR1, RPL17-C18orf32, CUL3, DUS4L, SHB, PRPF40B, DAPK1, SLC26A2, GPHRA, PDE7B, MYL4, SLC38A6, FGD6, SERPINB1, RPL36AL, RNF111, ZNF174, TCAF1, ACVR2B, ZC3H12A,
CDK6, PDZK1, TMCO6, ANTKMT, AANAT, SIPA1, SETD9, RNF213, OCA2, PPP1R1A, SEMA3F, TEX261, PRKAR2A, FAM20C, IL10RB, DMXL1, PSEN1, ACTN2, ATP6V0D1, ZSCAN32, CDC25B, PARP14, DOCK8, ZNF71, CHGA,
THAP3, SH3BP5, ZNF714, NEK1, TMEM205, BAP18, ZFP30, INTS9, RBM15, C1QTNF1, CH25H, ARHGAP11A, CPE, EPRS1, TBC1D9B, FOXJ1, PDGFB, PRKCH, ADCY4, PPFIA1, PSME3IP1, OCSTAMP, RSAD1, TMEM179B, FXR2,
RSRC1, ZNF275, ARMCX1, POMP, COLGALT1, TRIL, MGRN1, TNNI3K, ACAD11, COG2, LZTS2, SOCS2, PRDX6, UBXN4, GNA12, ALKBH6, COMMD2, AP3S2, ARRB2, KDELR1, GMPPB, ERI1, PACSIN3, SLC25A11, PPP2CA,
NHLRC3, TSPOAP1, RRAS, REEP6, TAF7, SMIM15, BCL11A, NELFCD, MSH6, GVQW3, TCTN2, PCDH15, CIRSR, KIF21A, VEGFA, MPZL1, NCK1, SDHC, CFB, GSTK1, ACSL6, CEACAM1, RALGAPB, CDK14, EIF2AK1,
CSF2, PWP1, CLIP1, GTF2E1, KIAA2012, DLX6, FAM135A, IFT81, ZMYND10, TAB1, ADAMTS13, TOR1B, PCSK7, KCMF1, ADGRF3, EGR2, KCND2, CCSAP, GAD1, MIEN1, PIP5K1C, CCT6B, RBBP9, SRSF1, RAP1GAP2,
ISLR, SRSF4, NIPA1, GPRC5B, SYAP1, MTMR1, TNNI1, UVRAG, CFAP251, ZNF717, SMTN, POU3F1, SLC66A2, UGCG, DAPK3, SHD, EBAG9, ZNF207, CKM, LTK, FKBP3, TRAFD1, ACTL6A, ADRM1, C18orf54,
ABCD2, SYN1, ANKZF1, TMCC1, RAB32, SEMA5B, SLC66A1, OTUB2, EP400, ITGA11, CELSR2, PUM2, MEF2A, NCKIPSD, ABCG4, CLDN23, NPAS1, PGK1, HK1, TRABD, TSHZ3, DENND6B, C4orf51, APOA5, ANKRD36,
WWC2, METTL16, RHEB, KGD4, GULP1, TECR, SLC18B1, LRRC49, ZNF410, USP6NL, PANK3, MAP3K13, PDGFRA, RAB26, LRRC61, HCN1, TNNI3, RACK1, MALRD1, PPP4R3A, SUN2, NFS1, ATF2, CDKN1C, RGS17,
KLHL23, PCMTD1, CAMLG, RAB27B, DEFB119, TMF1, CSGALNACT2, PRKAB1, MAP4K1, RCE1, UAP1, ZNF487, BLVRB, BDP1, TBL1X, SLX9, N4BP1, SFTPA1, NPM3, DYRK2, PRPF38A, HGFAC, NCKAP5L, CFAP68, CALU,
KIF13B, ODF2, GLCE, IL12RB1, FBXO46, GNB2, FAM174A, TRABD2A, EGR1, JUND, TMEM9, HEATR5B, SLC17A7, MYDGF, ZAR1L, C12orf76, EEF1G, MRGPRF, ZNF567, CCER2, JMJD1C, MFSD6L, NDUFAF5, IGLV5-48, CELSR1,
CES4A, MROH6, CLIC5, CHRNA9, POLR2C, STX4, KLHL24, DBI, GCSH, ALYREF, DPP3, APLF, SOX9, GPC2, SAXO6, GATC, ASTL, VMP1, EMC6, UTP6, GLB1L3, ARHGDIG, DDN, CDS2, GALNT1,
CEBPA, S100A10, NCOA1, LHB, RBBP8, CENPH, NUP50, SLC66A1LP, DKK1, HECTD2, ITGB8, CRYGS, STAT6, PPP1R17, AMZ2, COPB2, PCLAF, ZSCAN29, SOX13, HSPG2, ABCA8, ACAD10, LIPT1, ZNF586, HAAO,
CERS1, ZNF625, TRIM13, RAB2A, PLXNA4, CCND3, CFAP20DC, SLC25A15, TJP3, SGK1, LINC02898, NVL, OLFM1, ZMYM6, SLC16A1, YAE1, CHRNA3, ANKRD24, BOLA3, ZNF747, SCG2, MIER2, IFITM5, ATXN1L, ANKRD2,
SLC35A4, CCDC24, LRRC43, UIMC1, SELENOH, CTNNBL1, GRINA, TMEM120A, AJM1, RGP1, NLRX1, EMG1, FCRLA, H3-3A, SLC35G1, SMG9, VCP, NR4A3, HDHD5, KCNE2, TVP23C, ARAP2, FAM78A, DCXR, ZNF439,
ODF2L, SDC4, RBM28, MYBL1, AZIN1, SPARCL1, YTHDF1, GKAP1, POC1B, RPS6KB1, KCNJ9, LDOC1, C16orf86, PTP4A2, CNOT9, EP400P1, NEK4, NLN, TUBA4B, LSM1, TMEM41A, ELP1, IBA57, CHERP, NSUN7,
HPF1, RANBP3, NUP153, IGLV7-43, RPA3, TSSC4, AKIRIN1, TMEM74, CFAP276, SLFN5, FBXO10, ABCA3, STOX2, HOMER3, NOL8, CDK20, C5AR2, ATG9A, ZNF792, CD276, ARL6IP1, TBL2, AKR1E2, SAXO2, NEMP1,
PIP4K2B, CTNNA3, INSYN1, GOLGA3, TOLLIP, GALNT11, TMSB15A, AKAP6, ATAD1, PARK7, VANGL1, CREG2, CLRN3, RPS18, NEFH, DOK4, DYSF, PKD1L3, HEATR5A, ABI2, GNL1, GNG10, UBFD1, PNMT, FPR1,
PRPF6, ZNF638, CHML, H1-10, LIPA, CXCL12, COPS6, C2orf76, GET4, CDK5, DOCK4, CD55, ACOT7, KDR, DPH1, AXL, CD300LG, RPAIN, YOD1, POM121, RNF224, FKBP15, ZNF169, GEMIN7, XPO1,
CENPK, SF3A2, PKD2L2, SPP1, MPV17L, CRYBG3, ARHGAP24, ZHX3, RGS1, LACTB2, NAGK, ZKSCAN3, ITPRIPL1, MTA3, CDKL5, ZNF385C, ZNF813, GNB4, OPLAH, VPS11, TGOLN2, MED4, ZNF787, GREP1, H1-0,
HES1, S1PR1, TUBB1, SDHAF2, SUSD3, CYP4V2, ARSF, VPS52, GPR17, POLR2E, ZNF446, TMEM38B, CD24, ACACB, RNF38, HERC6, PLCB2, PIGQ, TM4SF19, MUC12, HSD17B7, TMCC3, RBX1, CAMKK2, THY1,
GTF3C3, MRPL28, GTPBP6, NFATC4, ZNF565, DIS3L2, RAX2, ITGAE, ANO7, SCML2, RO60, AMH, RFESD, MRPL9, C7orf57, ELF1, XPO5, ABCC4, SF3A1, TBCC, PRPF8, GAR1, SSR4, RYBP, WDR43,
AK7, PARP3, FN3K, GRPEL1, CALM2, SORCS2, ACAN, LUZP1, TENT2, SEMA3C, SHROOM2, TEFM, SCIMP, IL34, TRNT1, USP45, TYW5, RBM7, CEP290, GAB2, LIX1L, SLC33A1, COPS5, C3orf80, ACE2,
AACS, FANCL, OVOL3, KIF17, ANKRD31, CYP26A1, GOLGA7, CENATAC, CEBPG, INF2, EEF1D, VWA5A, TMCO5A, ODAD4, NRXN3, SPINT1, ANKRD10, CEACAM7, CA12, SLIRP-OT1, FBXO11, STXBP4, CISD2, RPS6KA3, METTL23,
BDNF, PDZD9, PCCA, TENM2, SCO1, ZNF862, ARFGEF3, DRC12, PRR36, SLFN11, CSMD3, LRATD2, EEF1A1, SMIM8, RILPL2, HS3ST5, GTF2H3, FBXO6, KCNB1, NSMCE1, RPS17, KHDRBS1, PCMTD2, PPP1R9B, SMAD2,
BRD7, TMOD1, C12orf60, PRPF39, EPHA6, LRRC46, ACVR1, CGN, RAPGEF6, RNF13, FST, FAM3C, PRKAA1, ZGRF1, CCL28, TMEM186, ECE2, RER1, CNOT12, EIF3F, KCTD18, MGAT2, CMTR2, EIF3K, RGL4,
PPIA, PRDX4, IFITM10, ASB7, ZNF440, CNN1, MRAS, RHBDL1, ASPG, NANS, PADI6, ZNF264, IFT140, SMARCE1, USP13, MED16, COQ9, ZNF609, TRMT1, CDC42BPG, PTPN9, LAS1L, ETS2, MSR1, RIPK4,
SLC27A5, DYNLT3, TMEM232, TTLL4, RICTOR, ERMP1, ALPK3, MANSC1, F11R, PPIL4, SEZ6L, MRFAP1, PTPRB, CTRB1, TMEM145, LAPTM4A, UBQLN1, TDRD7, PRKACB, C6orf120, MTNR1A, MAB21L3, CTNNA2, GDAP1L1, KIAA1328,
PROSER2, RPP30, AMPH, FBH1, HPN, CC2D2B, MGAT5, TONSL, C11orf16, EFCAB13, PPHLN1, CXADR, FNIP1, RAB5A, CKAP2L, SGK2, TTYH3, NARF, NRG1, CPLX3, RPL12, HNRNPH1, RECQL4, MSH3, CCDC8,
F8, MAST2, TXNL4A, KSR1, MYO6, FAM174B, TMEM79, ZNF517, ADIPOR2, AIG1, CCDC57, PALM3, GOLIM4, AGAP1, GFER, CYB5B, GNL2, MSI1, SERPING1, SLC27A1, GJC1, FKBP11, KDM6B, REST, SPPL2B,
POU2F1, PRKACA, SNORC, CENPS-CORT, TRMT11, ASIC2, CSF1R, TIPRL, CHRM3, NPL, RRM2, CTNS, TIMM29, ARMCX2, PELI2, GLIS1, HNRNPA3, ADAM11, PTTG1, FCGRT, ACSL3, TRIM2, SELENOV, INPP1, ACRBP,
PPP3CC, ACP1, PAFAH1B3, KRTAP2-2, HERC5, ZNF570, RHBDF1, EFCAB7, TRAC, LGR4, ALDOA, MYH3, FYTTD1, TMEM9B, PPP2R3C, LIAT1, ZFYVE9, SDR39U1, OTUD5, NCLN, SLC35B1, TRMT1L, TTK, DMRT2, ISCA2,
NSMCE3, MAGED1, RALYL, BCL2, VNN1, ETV6, MPV17, CPED1, ZNF165, EMC7, SLC2A11, TNK2, WIZ, ARHGEF19, TEX22, TMCO4, CDS1, ZCWPW2, RASGRF2, PCDHGC3, TMEM61, HIBCH, FXR1, SLC26A4, BPNT1,
UBE2E1, ZNF654, TMEM243, RUSF1, PLCD3, ASAP1, KLF4, TRMT13, PRSS27, MEGF6, DLX4, ZSWIM7, MRM1, PHF20, CLSPN, ADORA1, KBTBD8, PON2, ERI3, SEC61A2, DNM2, ZNF490, TRAPPC2L, AMN1, DNAH10,
EIF3E, CGNL1, UQCRQ, CWC25, CARNS1, ISYNA1, HDAC5, PLBD2, BMF, AADAT, TIGD4, RIPOR2, MCAT, PRPH, LRRC58, SNRNP70, PPP4R1, UBA3, LMBRD1, GNG5, RBM34, RPS19, GPC1, GPR45, IL7,
PIK3IP1, MRPL57, DUSP12, EXOC3L1, ZMAT5, STEAP1, ZFP82, TIGD5, FLOT1, NIP7, KATNIP, ZNF780B, NEK2, HEG1, RPSA, MICALL1, GLO1, CNRIP1, GNG8, CIROZ, DGCR8, CCDC88B, SPATA24, NDRG4, C8orf33,
GNAI3, GRAMD4, SH3BGRL3, SLC30A7, CELF1, ZC3H12C, TAF15, HIRA, NIPAL4, PRSS56, RPS7, SMIM2, ZFAND4, CLEC16A, DDX19A, PRRC2C, IFI16, DDIAS, SMARCA5, SEPTIN11, CAST, TTL, SNAPC2, TOR1A, C2CD4C,
HSF2BP, ATP6V1D, FASN, PRUNE1, N4BP2, GYPC, MROH5, ZNF544, PSMD13, SP140L, TRIM28, ENKD1, C20orf204, PI4K2A, MED27, ACP5, CRTAC1, ADGRE3, UQCRB, UPF2, VIRMA, GCNT2, MKRN3, OSBPL6, ALDH5A1,
KHNYN, TATDN1, PIMREG, RIC8A, RCBTB2, ARMCX5, B3GALT2, SPECC1L, EIF2B4, RIOK3, YWHAZ, HMSD, ARHGAP20, CD79A, SEC11C, CCNJ, ANXA3, RENBP, ZNF274, IGHV7-81, SPIN3, KANK4, SPTBN4, TCEAL9, ZNF18,
CTR9, CIMIP6, STMND1, FOXL2NB, ZNF19, L2HGDH, CHRNB4, PARVG, SUPV3L1, PPP1CC, CACNG6, PSMA7, MXRA8, RDX, AGO3, IL17RD, MISP3, MATK, AGTPBP1, CSRNP3, SLC1A4, ENTREP3, PLEKHA3, GNB1, VSTM2B,
NCEH1, JMJD7, FOXP4, YTHDC2, TDRD3, PHLDB3, MYO5A, SMAD6, KCNQ4, PFAS, MLF2, MEX3C, SAP30L, ZYG11A, P2RY6, SHBG, EDIL3, IP6K2, ITPR2, LNX2, XIRP2, NEMF, ACSS2, PIGBOS1, ZFYVE19,
DERPC, RSPH9, ACBD4, IGLV2-33, ATP8A1, FDXR, ZNF485, LATS2, ZNF529, PKNOX2, SLC25A19, RABGGTB, ZMYM5, CMTM7, DNALI1, DPH5, PCGF5, USP19, NOP53, ABRACL, CABLES1, VGLL2, TMEM132A, NKX2-1, CENPX,
NDUFC1, SOX1, PIDD1, POLE, SREK1, ARFGAP1, PRSS35, ECRG4, IVD, PARD3B, HMOX2, NAALADL2, CHRAC1, SFR1, UBAP1L, SPRTN, BCL6, NLRC3, GBF1, EPSTI1, PA2G4, CNIH1, MSX2, LAPTM4B, P2RX6,
FAM50A, KRABD5, GALNT16, ACTR2, FBXO28, ZBTB7B, KMT2D, ADAMTSL3, GNG3, MMP11, PDIA6, PPP1R13L, VASH1, RAB14, CREB5, DAZAP1, FNDC3A, KRT72, PRSS12, COL9A2, ACO2, XPNPEP1, NOSIP, FAM24B, TUBG2,
NEK3, LAMTOR3, ZNF267, ARHGAP45, CNN3, ADGRL1, IGF2BP2, TMEM129, ITPRIPL2, CEP162, PHF19, MT1E, HEBP2, CFAP410, NNMT, TSPAN5, SPRYD3, AFF1, PI15, NCSTN, CELA3A, A4GALT, CCDC18, C1orf116, CFAP53,
EXD3, LUZP2, BRWD1, ZNF580, PEX13, NSRP1, FLOT2, DBP, GK5, ADD1, C11orf24, FKBP10, SLC25A4, RTKN, NMI, NRCAM, CD4, SPSB2, MORN3, ANKRD7, OVOL2, CFAP45, AARD, GDI1, ITGAV,
RILP, EPB41L2, ZMAT4, TASOR, PFDN2, DESI1, XRRA1, CALCB, VPS39, CCDC185, DGKZ, SLC35A3, NEMP2, NECTIN4, MMP2, FOXH1, PSD, HLCS, ZNF688, RAB1B, RASL11A, FBLN2, TEX55, IFT27, ARPP21,
DDX19B, TRMU, ZNHIT6, MAP3K14, NBN, DUSP10, ZEB1, GMPR, PTDSS1, ZBTB32, TTLL6, SMG1, REXO1, UBP1, SNRNP200, DIP2B, G2E3, NDST3, MBD1, TOX4, PLEKHG5, ZNF414, FBXL13, AP3B2, ITIH4,
SLC46A2, HSPA12B, CPT1B, PSME1, TIAL1, RAP1GDS1, PPIL2, ZNF511, GEMIN4, LMO2, THSD4, ZNF718, CEP19, DOCK3, ASPNAT, FBLN5, PMM2, RMDN3, TXNRD1, NR2C1, PRKAR1A, FASTK, FAM107A, MID1, TRPM3,
ATXN7, GFM1, KCTD14, ITGB4, OSER1, SYNPO2L, ZNF462, PANX2, ACTC1, CSF3, B4GALNT3, CLUL1, RTL5, PYCR2, LRRC32, PIP4P2, SLC25A22, BBC3, GALNT15, POLG, PHF20L1, SASH1, TBR1, ARSJ, LACC1,
SNCAIP, RAP1GAP, ITGB6, DNAJC1, SAP130, LCE3A, DNAL1, CD44, WDR55, DYNLL2, PTGER3, BAD, ATF7-NPFF, ACTR3B, PARD6B, MOGAT3, ZNG1B, AHCTF1, AGTRAP, ANAPC16, PLPP3, ANO9, P2RY1, DLEC1, TSSK3,
PRRT3, DENND2A, RCL1, RAPGEF1, INSIG2, SETD6, SMC1A, TCF19, SLCO2A1, R3HDM1, FHL1, POLR3H, MYL5, ANKRD46, SCARF1, MAP3K15, CPNE2, KLF16, VPS41, GLYCTK, FBXO32, ANKRD37, ATP6AP1, KANSL2, DSTYK,
WDFY2, RPLP1, ALPK2, ZMYM4, BTN2A2, S100B, FRMD6, COL5A3, ZCCHC18, ZNF185, ZNF835, EFNB3, DDA1, NLRC5, HIF1A, MUSTN1, DDX17, FAM149B1, C3orf22, ZNF626, POLQ, BBLN, BCL2L1, TOGARAM1, MYL6,
CASKIN2, AFG3L2, MTURN, SHLD1, TMEM106B, PSMC4, LRRC2, FOSL1, MED20, MAGOHB, H2BC26, ZNF628, TTYH2, XBP1, EML1, SLC22A5, C14orf93, CTTNBP2, RTL10, GORAB, CRAT, ZBTB21, TRMT61B, SIAH1, SSTR3,
YWHAG, TUBD1, CCN1, PRMT2, ACBD5, SUPT20H, IFFO1, MEFV, MICB, NEU3, SCGB1A1, SUPT7L, NBR1, LY6D, FAM222B, SNAPC1, OAS2, PMAIP1, JAZF1, ZBED11, CYTIP, TAOK2, NDUFS6, ACOT8, TRPV1,
MYO1E, MSL1, BMP4, BEND6, MITF, DHRS3, PPIB, CELF2, BMAL1, ZNF888, SLC37A1, TTPAL, MIMS1, COPS7B, SH3KBP1, AXIN1, ZSCAN23, REEP5, HEXD, HAUS2, ATP5MK, KIAA1191, C8orf82, DEFB135, ANKRD36B,
HSPBP1, CHMP4B, ARIH2, MED30, SLC38A12, RPL27A, PIGY, PPP1R3D, SKIC2, SACK1G, DYRK3, RECQL, MAGI3, LINGO1, TMEM253, GPR39, YLPM1, FUT6, PRELID3A, AURKB, AKAP5, BARHL1, NUP58, FNTB, FOXD1,
SPTSSB, GPLD1, ATG7, ZSCAN16, VTN, SMAD9, PAX6, RNASEH2A, DUSP7, SRRM3, YIPF1, DNAJA3, DENND5B, ATP9B, VMA22, PTCRA, MCTS1, RHOJ, MRPL51, ZNF816, KAT5, NSG1, PKIG, USP30, ZNF592,
COX19, SETMAR, SCYL1, RMP64, ZNF117, ZNF136, CXXC1, SURF2, SMARCC2, CA11, NOB1, ACTN1, KCTD13, KYNU, ADA, HHAT, ARF1, LOXL1, C10orf53, KCTD21, CEP164, TBX6, CCDC33, GPATCH8, BTF3,
NARS1, PES1, ACTR5, CHEK1, KIF27, TXNDC5, PAQR5, HSPA5, GRK7, SPC24, MAGED2, CCPG1, NKX1-1, ZNF382, HS3ST4, BRI3, ZCCHC2, MED25, DNAAF3, FAM131C, ZNF616, PDCD6IP, IL17RB, TRPS1, KIAA1586,
IVNS1ABP, PDCD11, EXOSC2, TSPAN32, MMP25, SLC39A13, TCTN1, MOCS2, ATP5MG, KRIT1, TTC6, RPLP2, MAGEF1, PDCD2, KLHL40, AHI1, WDR5B, PABIR1, IFT172, C20orf203, ATP6V1A, SORBS1, ILF2, RNF123, KAT14,
CNPY4, BEND3, TBC1D15, B4GALT6, SMO, SERINC3, NCAPD3, CNKSR3, ZNF571, MCL1, SCARB1, RNF144A, ZNF454, RFX2, BBS5, IFITM2, PRRC1, KCNN2, EVC, NTSR1, SDHAF4, RNF4, MTLN, TNNC2, ZNF740,
JMJD6, NR1H2, PTPN13, ZBTB5, SEZ6, GPR137C, DNAJC13, ARHGAP22, PSMB10, TOMM7, LTAP1, HPRT1, MYADM, ZNF354A, DNAI1, TUBB2A, ARID3C, IGHV1-3, BICRA, NYAP1, C1orf74, GRHL1, ICAM3, ELP2, RTN1,
STX2, CCDC69, TNRC6C, CLIC1, ANKRD53, HS1BP3, TOR4A, DCUN1D2, RELN, OSGEP, TRIQK, KIF18A, THOC7, BBS9, RTN4R, DGKE, PLEKHA2, NOD1, PPP2R5C, PEAR1, MRPS18A, ASB5, GPRIN1, TBCE, CERS2,
PANK2, PRORP, STK10, CHD6, GJC3, MAP1LC3B, CYP11A1, INPP4A, LAMP2, IL17RA, VAV1, PPIL6, DENND6A, RAPSN, LIMD2, WDHD1, AASDHPPT, KATNBL1, CEP41, SSBP3, INO80B-WBP1, ZNF44, SDCBP2, C22orf31, RIMKLB,
U2AF1L4, HEBP1, TLR5, DPP4, KIF25, SEC13, PSME3, FAM178B, APH1B, HNRNPLL, FIP1L1, SDAD1, KANK1, NUDT2, PMPCA, ADPRH, SGSM3, JMY, PVALB, ANAPC13, MACROH2A2, PHF14, LONRF3, PEDS1-UBE2V1, DENND1A,
AP3D1, WNT5B, TNFSF13, IGDCC4, CDC40, SQSTM1, EPHA1, IDUA, RGL3, TRIM32, SHISAL2A, GPR37, EPHA4, PBX1, SH3RF2, GATM, NKPD1, IRGQ, DHX8, TM2D1, GCLC, CCDC148, POLI, ATL3, CDC42BPA,
KLHDC8B, DPF1, RBPMS, SLC4A1, MEX3B, SNX5, NINL, THAP6, SERBP1, IRF8, TTLL3, TBC1D4, PUS1, IL4R, FAM120A, SNAP91, RINL, RNF10, LCORL, FGF14, RNF122, NMRAL1, ZNF607, SCN3B, PLA2G15,
TTC39B, CYTL1, CCDC47, INTS12, TM9SF3, CA4, MAP6, FAM120C, DNAAF9, S100PBP, STRN4, CMC2, ZNF74, MELTF, LRPAP1, MORN1, IGLV1-44, RPS6KA4, IRAG2, PIBF1, ACO1, BOP1, IGLV1-40, ACADS, PPP2R2D,
SPPL3, ZNF613, ENPP3, ACOT13, ZNF721, TMEM229B, GPR107, MRO, GIPC1, HMGB1, PHF1, ZNF320, NR2F2, CCDC127, ISG15, CACUL1, AAMP, FICD, AGTR1, ZNF860, STARD4, ZNF880, ZNF521, KIAA0040, PNN,
FAM86C1P, UBXN2B, TPK1, SEC22B, C22orf46P, MAST3, H2AZ2, COPS3, KIZ, NUDT16L1, POGLUT2, ERCC8, CD2AP, ZNF24, UHRF1, GALNT9, FHL2, HNRNPL, FRA10AC1, NDUFB9, CCDC71L, WDR41, CREM, RHBDL2, PEX11B,
TMEM143, BET1L, TMEM25, E4F1, BEST3, GLB1L, ARL6IP4, ACADM, METTL6, ENOPH1, TFAP2E, TUBA1A, DCDC2C, KLHL42, C6orf118, TBX3, SMYD1, CSNK1E, RWDD4, CTSF, KCNJ2, RERG, ERCC3, DSCR4, PWWP2B,
SLC25A36, EML4, TNFSF4, AGPAT5, PVR, UXT, CRLF1, ALKBH4, SGK3, PIP5KL1, GCNT1, IFNLR1, TBC1D17, E2F2, PSMA1, NOCT, ZNF764, STAT3, EIF2AK3, STK38, ATP11C, ZFAND6, HYKK, RAB5B, VPS37D,
VRK1, KCNMA1, MFSD8, ADGRG1, MYLIP, FAAH, GREB1L, ANKMY1, TRIM14, ZNF101, ABHD5, GTF2F2, ARF4, MARVELD2, NFATC3, PPM1M, TGFBRAP1, KCNH1, UBR7, PJA1, GABPB1, NOD2, CRTC1, NPW, CHD5,
SS18L1, ZNF23, INTS1, NEXN, TERF1, RFTN1, L3MBTL3, NEUROG2, DNAH6, DPEP1, MAF1, ADAMTSL4, RPL27, CPSF7, ESRP2, NUDT22, KATNAL2, CCDC170, PAQR4, PTPN23, DDX54, AKR1B15, RBAK-RBAKDN, TEN1, SPRY4,
GALNT18, STRIP2, RASA2, CMIP, ZDHHC17, SFT2D3, MYH7B, APEX1, MISO1, CHRNA6, NEIL2, FGF22, SYNE1, GNPDA1, TGIF1, TEF, GNB1L, TMEM128, TRAF2, TOR2A, CCNA2, MPV17L2, CIMIP5, CHCHD7, COQ8B,
MMS19, SYT7, CHADL, TTF1, FAM167A, GPR35, CBARP, GALNS, NAXE, YARS2, FGF13, SPIB, DSP, RNF223, TRIM47, SNX10, DISC1, RPP21, ENPP5, DNAJA4, TGIF2-RAB5IF, SLC35A1, AURKAIP1, NEB, PSMD8,
FPGS, CCNH, ATIC, SRR, PLEKHM2, TMEM121B, UBE3B, SRSF3, PSMB1, ACTL10, STK38L, PLEKHB1, ARHGAP11B, ZMAT3, NF2, RPL41, RNF170, FAM184B, FAM3B, RPL8, GNPNAT1, FRMD4A, SLC22A23, ZKSCAN5, SHFL,
SNX17, PI4KB, NALF1, UPP2, EIF2AK4, SPSB3, RBBP4, DGKQ, CHIT1, MIMS2, NDUFAF6, CEP170B, ACOT6, RPS8, BCL3, OGT, NEDD4L, ETV1, DNAJC7, EGR3, RCOR2, PTPN1, NUP42, DCPS, SLC3A2,
TVP23B, TNFAIP8, ALG1L2, ZNF804A, CDYL, PGF, SEC61A1, SPIN2B, EXOSC9, TBXAS1, ODAD1, PPP1R2, DYNLT2B, SLC24A1, WDR1, MAPKBP1, TMTC1, GALNT6, MMP15, KRT10, STX8, SLC4A1AP, EXOC2, BIVM, USPL1,
POLR2D, PYGO1, CLK4, MAT2A, SETD5, DEPDC5, THAP9, RHBG, MTREX, APPBP2, TBC1D1, SCLT1, CAMK2G, GJB6, FAM186A, MUC1, UBB, PABPC5, RAP1A, SLC4A4, H2BC11, CAPN15, RPL10, ZFP64, AREG,
WRAP53, FAM229B, STX16-NPEPL1, EML3, TGFBR3L, SGIP1, KCNN3, LRRC8B, ACAT2, SLC12A8, MEGF9, DTNBP1, NXF1, UGGT2, ESRRG, SLC25A48, AFAP1, UBC, STIM2, BRME1, CCDC40, ABHD3, NLE1, SPINK2, LRRC75A,
OAT, FBXW2, POLR1A, NRM, IER5L, KIF18B, POLE4, RPGRIP1L, POM121C, DIMT1, TEAD4, ZNF395, NAA50, NIPBL, BATF3, UBE2J1, TOMM6, DNAAF5, PIGN, SIRT3, CHD4, R3HDM4, CASK, MTHFD1L, SLC11A2,
PCDHGC4, DHX29, TEX38, BFSP1, ANGEL1, ADAMTS9, FAM193A, SLC13A4, PCIF1, SUGP2, MYOF, SMTNL2, PDCD10, NSUN6, PID1, SLC29A2, RETREG1, SMOX, TRIM11, PFDN6, DEPDC1, POLB, ANXA2R, UBE3D, RCN3,
SKP2, MMP8, CHRND, SFT2D2, ZNF256, NXT1, GSTM2, PRSS21, EPDR1, GDPGP1, PGA3, AGBL5, TRIM62, LRRTM1, ADAM15, MPND, KDM5C, ZNF134, RPL26, CYTH3, REXO5, RPF2, EFS, CCNL1, UBE2H,
ROM1, TCAP, DIP2C, GLT8D2, FRS3, ZNF396, DDX28, TALDO1, NUDT9, SMC3, NIPSNAP3B, MTCL2, BRAF, DNAJC14, GPRC5A, SKI, EFCAB6, ITPRIP, IGLJ4, CD302, RAB3IP, EEF1AKMT2, LMBRD2, ATXN1, FPGT
